GO term: oxidoreductase activity, acting on the CH-CH group of donors, NAD or NADP as acceptor
Species: Candidozyma auris
Database: Gene Ontology annotations
Description: Catalysis of an oxidation-reduction (redox) reaction in which a CH-CH group acts as a hydrogen or electron donor and reduces NAD or NADP.
Identifier: GO:0016628
Parent terms: is a oxidoreductase activity, acting on the CH-CH group of donors
Child terms with annotated genes: prephenate dehydrogenase (NADP+) activity (1); 2,4-dienoyl-CoA reductase (NADPH) activity (1); UDP-N-acetylmuramate dehydrogenase activity (4); prephenate dehydrogenase (NAD+) activity (1); enoyl-[acyl-carrier-protein] reductase [NAD(P)H] activity (2); precorrin-2 dehydrogenase activity (2); RNA dihydrouridine synthase activity (5)
Aspect: molecular function
Evidence codes: IEA electronic annotation

Genes annotated directly: enables, IEA (4):
B9J08_005278 B9J08_003026 ERG4 B9J08_002245

Further genes annotated to more specific terms (15):
B9J08_000949, B9J08_001296, CJI97_001033, CJI97_001216, CJI97_001301, CJI97_001309, CJI97_002076, CJI97_002544, CJI97_002606, CJI97_002835, CJI97_003626, CJI97_003716, CJI97_004689, CJI97_004951, CJI97_005716
